# response to L-leucine

Organism: Homo sapiens
Source: Gene Ontology annotations
Aspect: biological process
Evidence codes: IEA electronic annotation

Any process that results in a change in state or activity of a cell or an organism (in terms of movement, secretion, enzyme production, gene expression, etc.) as a result of a L-leucine stimulus.

Genes annotated directly (3):
- PDX1 (pancreatic and duodenal homeobox 1): involved in, IEA
- PIK3C3 (phosphatidylinositol 3-kinase catalytic subunit type 3): involved in, IEA
- PIK3CA (phosphatidylinositol-4,5-bisphosphate 3-kinase catalytic subunit alpha): involved in, IEA

Further genes annotated to more specific terms (13):
MTOR, UBR2, UBR1, STAMBPL1, HNF1A, SESN3, KLHL22, RRAGD, SESN1, SESN2, RPTOR, LARS1, EP300

Identifier: GO:0043201
Parent terms: is a response to amino acid; is a response to nitrogen compound; is a response to oxygen-containing compound
Child terms with annotated genes: cellular response to L-leucine (13)
